Organism: Schizosaccharomyces pombe
Source: Gene Ontology annotations
Aspect: biological process
Evidence codes: IMP mutant phenotype

Genes annotated directly (1):
- esc1 (transcription factor Esc1): involved in, IMP PMID:8381348

GO term: induction of conjugation upon carbon starvation
The process in which a cell initiates conjugation with cellular fusion upon carbon starvation.
Identifier: GO:0031141
Parent terms: is a induction of conjugation upon nutrient starvation
